# 49843-98-3

Organism: Homo sapiens
Source: DSigDB
Evidence: ChEMBL activity

Targets (1):
- SIRT1 (sirtuin 1)
